Organism: Homo sapiens
Source: CellMarker 2.0
Tissue: Skeletal muscle
Condition: normal

Marker genes (2):
- APOC1 (apolipoprotein C1): experiment (PMID 30759398)
- APOE (apolipoprotein E): experiment (PMID 30759398)

Cell type: Satellite cell, Skeletal muscle
Cell Ontology: CL:0000514
Papers: Myoblast deactivation within engineered human skeletal muscle creates a transcriptionally heterogeneous population of quiescent satellite-like cells. Cell reports 2019 (PMID 30759398)
